Organism: Pseudomonas aeruginosa PAO1
Source: Gene Ontology annotations
Aspect: molecular function
Evidence codes: IBA biological aspect of ancestor; IEA electronic annotation

Genes annotated directly (7):
- map (methionine aminopeptidase): enables, IEA; IBA
- PA2172 (hypothetical protein): enables, IBA
- PA2748 (methionine aminopeptidase): enables, IEA; IBA
- PA3247 (aminopeptidase): enables, IBA
- PA4498 (metallopeptidase): enables, IBA
- pepA (leucyl aminopeptidase): enables, IEA
- pepP (aminopeptidase): enables, IEA

GO term: metalloaminopeptidase activity
Catalysis of the hydrolysis of a single N-terminal amino acid residue from a polypeptide chain by a mechanism in which water acts as a nucleophile, one or two metal ions hold the water molecule in place, and charged amino acid side chains are ligands for the metal ions.
Identifier: GO:0070006
Parent terms: is a aminopeptidase activity; is a metalloexopeptidase activity
